Pathway: Tiaprofenic Acid Action Pathway
Species: Rattus norvegicus
Database: PathWhiz, Enrichment Map gene sets
Identifier: PW000682
Note: members projected from human orthologs

Genes (25):
Akr1c3, Alox12, Alox12b, Alox15, Alox15b, Alox5, Cbr1, Cyp2b2, Cyp2e1, Cyp2j4, Cyp2u1, Cyp4f17, Cyp4f18, Cyp4f4, Ephx2, Gpx1, Lta4h, Ltc4s, Prxl2b, Ptgds, Ptges, Ptgis, Ptgs1, Ptgs2, Tbxas1
